Desulfuromonadales bacterium: curated Gene Ontology annotations
Source: UniProt-GOA
Evidence codes: ISS sequence or structural similarity

cytoplasm (cellular component, GO:0005737)
- Ga0182885_104519 (Gasdermin bGSDM): located in, ISS

plasma membrane (cellular component, GO:0005886)
- Ga0182885_104519: located in, ISS
